# GOBP_CARBOXYLIC_ACID_BIOSYNTHETIC_PROCESS

Organism: Homo sapiens
Source: MSigDB 2026.2.Hs, GO biological process

carboxylic acid biosynthetic process

Members (312):
ABCB11 ABCD1 ABCD2 ABCD3 ABHD1 ABHD2 ABHD3 ACACA ACACB ACADL ACADVL ACLY ACMSD ACOT4 ACOT7 ACOT8 ACOX2 ACSBG1 ACSBG2 ACSF3 ACSL4 ACSM1 ACSM2A ACSM2B ACSM3
ACSM4 ACSM5 ACSM6 ACSS1 ACSS2 AGXT AGXT2 AKR1C3 AKR1C4 AKR1D1 ALDH18A1 ALDH1A1 ALDH1A2 ALDH1A3 ALOX12 ALOX12B ALOX15 ALOX15B ALOX5 ALOX5AP ALOXE3 AMACR ANGPTL4 AOX1 APOA4
APOA5 APOC1 APOC2 APOC3 ASAH2 ASL ASNS ASPA ASS1 ATCAY ATP2B4 AVP AVPR1A BAAT BCAT1 BCAT2 BHMT BHMT2 BRCA1 CAD CAMP CARNS1 CASP1 CBR1 CBR4
CBS CD74 CEACAM1 CES1 CLN3 COP1 CPS1 CTH CTHRC1 CYP1A1 CYP1A2 CYP27A1 CYP2C8 CYP2C9 CYP2D6 CYP2E1 CYP39A1 CYP3A4 CYP46A1 CYP4A11 CYP4A22 CYP4F11 CYP7A1 CYP7B1 CYP8B1
DAGLB DAO DCAF5 DECR2 DEGS1 DHRS3 DHRS9 DPYD EDN1 EDN2 EHHADH EIF6 ELOVL1 ELOVL2 ELOVL3 ELOVL4 ELOVL5 ELOVL6 ELOVL7 ENSG00000274276 ERLIN1 ERLIN2 FABP5 FADS1 FADS2
FADS2B FADS3 FASN FGF19 FGFR4 FOLH1 FOLH1B GAD1 GAD2 GAMT GATM GGT1 GGT2P GGT3P GGT5 GGT6 GGT7 GGTA1 GGTLC1 GGTLC2 GGTLC3 GIP GLS GLUD1 GLUD2
GLUL GNE GOT1 GOT1L1 GOT2 GPIHBP1 GPT2 GPX4 GSTM1 GSTM2 GSTM4 GSTP1 HAAO HACD1 HACD2 HACD3 HACD4 HAO1 HOGA1 HPGDS HSD17B10 HSD17B12 HSD17B4 HSD17B8 HSD3B7
HTD2 IDO1 IL1B KAT2B KIF12 KLHL25 KMO KYNU LIAS LIPC LIPG LIPT2 LPGAT1 LPL LTA4H LTC4S MCAT ME3 MGST2 MGST3 MID1IP1 MIF MIR132 MIR182 MIR185
MIR204 MIR30C1 MIR33A MIR342 MIR548P MIR766 MIR96 MLXIPL MLYCD MRI1 MTHFD1 MTHFD1L MTHFD2 MTHFR MTR MTRR NAGS NAIP NANP NANS NDUFAB1 NIT2 NLRC4 NME1 NOXRED1
NR1D1 NR1H2 NR1H3 NR1H4 OAT OLAH OSBP OSBPL1A OSBPL2 OSBPL3 OSBPL6 OSBPL7 OSBPL9 OTC OXSM PAH PARK7 PCBD1 PCK2 PDK4 PECR PER2 PHGDH PIBF1 PKLR
PKM PLA2G10 PLA2G1B PLA2G3 PLA2G4A PLA2G5 PLAA PNLIP PNLIPRP1 PNLIPRP2 PNLIPRP3 PNPLA8 PRG3 PRMT3 PROX1 PRXL2B PSAT1 PSPH PTGDS PTGES PTGES2 PTGES3 PTGIS PTGS1 PTGS2
PYCARD PYCR1 PYCR2 PYCR3 RBP1 RDH10 SCD SCD5 SCP2 SDS SEPHS1 SEPHS2 SEPSECS SHMT1 SHMT2 SIGMAR1 SIRT1 SIRT2 SLC27A2 SLC27A5 SLC45A3 SRR STAR STARD4 SUCLA2
TBXAS1 TECR TECRL TMEM135 TRIB3 UBR4 UGDH UPB1 UROS VDAC1 WDTC1 XBP1

Exact source: GO:0046394
